# CDK9

Organism: Homo sapiens
Source: Harmonizome dataset PhosphoSitePlus Substrates of Kinases
Set type: kinase
Association: substrate-kinase associations from low-throughput or high-throughput phosphoproteomics data
Measurement: association by data aggregation

cyclin-dependent kinase 9. The protein encoded by this gene is a member of the cyclin-dependent protein kinase (CDK) family. CDK family members are highly similar to the gene products of S. cerevisiae cdc28, and S. pombe cdc2, and known as important cell cycle regulators. This kinase was found to be a component of the multiprotein complex TAK/P-TEFb, which is an elongation factor for RNA polymerase II-directed transcription and functions by phosphorylating the C-terminal domain of the largest subunit of RNA polymerase II. This protein forms a complex with and is regulated by its regulatory subunit cyclin T or cyclin K. HIV-1 Tat protein was found to interact with this protein and cyclin T, which suggested a possible involvement of this protein in AIDS. [provided by RefSeq, Jul 2008] (NCBI Entrez Gene Database, 1025)

Genes (12):
BORA, CDK9, H1-1, NCOA2, POLR2A, PPARG, RB1, RCHY1, SMAD1, SMAD3, SUPT5H, TP53

Link: http://www.ncbi.nlm.nih.gov/gene/1025
